Organism: Homo sapiens
Source: Enrichr library DisGeNET
Set type: genes associated with a disease
Resource: https://www.disgenet.org

Genes (43):
CTBP1, NELFA, NSD2, DLL3, P4HB, COL11A1, VDR, FGFR1, NEU1, FLII, HES7, RPS6KA3, AKT1, RIPPLY2, FLI1, SEC24D, ERF, TRPV4, RAI1, TBXAS1, SMOC1, COL11A2, NOTCH3, MESP2, CPLX1,
MAP3K7, DEAF1, LRP5, CHST3, ACP5, FLNA, LETM1, FGFRL1, PRKAR1A, PDE4D, PTEN, FGFR3, IQSEC2, SLC26A2, RNU4ATAC, LFNG, MPL, ANTXR1

Set: Abnormal form of the vertebral bodies
